Organism: Schizosaccharomyces pombe
Source: Gene Ontology annotations
Aspect: biological process
Evidence codes: IMP mutant phenotype

Genes annotated directly (4):
- dis3 (3'-5' exoribonuclease subunit Dis3): involved in, IMP PMID:25240800
- mmi1 (YTH family RNA-binding protein Mmi1): involved in, IMP PMID:30651569
- pof8 (LARP7 family RNA-binding protein Pof8/Lar7): involved in, IMP PMID:33378677
- rrp41 (exosome 3'-5' phosphorolytic exoribonuclease Rrp41): involved in, IMP PMID:25240800

Further genes annotated to more specific terms (43):
ctr1, iss10, csl4, cbc1, nrl1, rrp45, mtr3, rmn1, pnn1, red5, hrb1, rrp46, dhp1, cti1, mtl1, mlo3, mtr4, swt1, rrp42, nab2, red1, rna15, ddb1, fal1, rrp6,
ubi4, cul4, rrp43, mnh1, srp2, pir2, erh1, rrp40, rrp4, rsm1, air1, cbc3, iss1, cid14, pab2, mpp6, cbc2, pla1

GO term: nuclear RNA surveillance
A process that identifies and degrades defective or aberrant RNAs within the nucleus.
Identifier: GO:0071027
Synonyms: nuclear aberrant RNA catabolic process; nuclear RNA quality control
Parent terms: is a RNA surveillance
Child terms with annotated genes: nuclear mRNA surveillance (38); nuclear polyadenylation-dependent rRNA catabolic process (14); nuclear polyadenylation-dependent snoRNA catabolic process (2); nuclear polyadenylation-dependent snRNA catabolic process (2); TRAMP-dependent tRNA surveillance pathway (15); nuclear polyadenylation-dependent CUT catabolic process (8); antisense RNA transcript catabolic process (3); nuclear lncRNA surveillance (1)
